Transcription factor: KMT2B (lysine methyltransferase 2B)
Species: Homo sapiens
Database: ChEA3 tissue library, other lower GI
Content: genes co-expressed with the factor in samples of this tissue

Co-expressed genes (300):
ZNF768, ARFGAP1, AP3D1, SYMPK, PACS2, TMEM259, ZMIZ2, GIGYF1, CSNK1D, RAB11FIP3, CLCN7, LAMA5, SCRIB, TLE5, BAG6, PFKL, CYTH2, CLUH, SLC38A10, SSH3, SRRT, MYO1C, MBD6, PLXNB2, RERE,
WASF2, STK25, SUPT5H, MKNK2, PPP6R2, PLXNB1, MAPK8IP3, FAM193B, GRIPAP1, ARHGDIA, CTDSP1, AP2A2, UPF1, ATF6B, FBRS, CORO1B, STRN4, CDC42BPB, OGFR, DNM2, TUBGCP6, PLXNA3, ATXN7L3, TBC1D9B, CDK10,
ATN1, PPP6R1, RRBP1, EIF3C, UBTF, TAF1C, U2AF2, INTS1, SF1, MLXIP, PITPNM1, BRD2, RNPEPL1, GNAI2, PTBP1, EMC10, TAFAZZIN, DDR1, MIDN, CTB-50L17.10, PABPN1, NADK, MGLL, GRN, CIC,
PTPN18, FHIP2B, SDF4, SPATA20, FASTK, PNPLA2, HDAC7, PPP2R1A, CAPN1, RHOT2, DPP9, HDAC10, TBC1D10B, TRABD, SCAMP2, MTA1, REXO1, WDR45B, TRIP10, SCAF1, TMEM63B, PILRB, BTBD2, SHROOM1, ZC3H18,
PHRF1, PPP4C, ACAP3, RNF10, SPPL2B, TNS2, UBA1, LLGL2, PIGQ, RABL6, ABHD17A, FKBP8, LZTR1, EPN1, RANGAP1, BTBD6, FBXW4, ATP6AP1, CSNK1G2, ARF1, ATP13A1, ANXA11, SMARCC2, PCNX3, LRP10,
HGS, BSG, FLII, RANBP3, GNB2, TMEM94, HNRNPUL1, PPP1R37, RETREG2, INPPL1, PLEKHM2, DENND4B, LSR, KHSRP, TNK2, MT-CYB, NACC1, CD151, FLOT1, SH3GLB2, INTS11, SYVN1, INF2, FBXW5, USF2,
MARK2, SNRNP70, ILF3, MAP2K2, DNAJB2, PKD1, STK11, AKAP8L, MINK1, GSK3A, VAMP2, DMPK, CEP170B, CABIN1, CARM1, SMARCA4, PNPLA6, PTOV1, ACADVL, DAZAP1, FLYWCH1, PTPN23, NPEPL1, MT-CO3, MGAT1,
TMEM63A, ANKRD11, ARHGEF1, GET4, FZR1, RGL2, R3HDM4, CFL1, CALM3, CHMP1A, MT-CO1, DMWD, ARVCF, TRAF7, PAK4, PPP1R12C, DGCR2, RER1, CSNK1E, BCAM, SLC12A9, SIN3B, CHKB, ULK3, DCTN1,
TSC2, SBNO2, PFN1, KAT5, KDM4B, HDAC6, ANAPC2, DUS1L, AXIN1, ZNF512B, SH2B1, AGAP3, SGSM3, CST3, P4HB, JUP, UBE2O, RALY, ATP6V0C, CPSF1, UCKL1, WIZ, CCDC57, PGGHG, HMG20B,
TECPR1, RP11-231C14.4, HDAC1, MBD3, ZNF444, EIF5A, CCDC92, NFATC2IP, MGRN1, TTLL12, HOOK2, DVL1, CAPN15, ATAD3B, LGALS3BP, STAT6, POMGNT1, RAB11B, RP5-1187M17.10, MUM1, GAK, AKAP17A, CXXC1, AKT1, KIF1C,
INO80E, KIF12, PRKD2, SLC4A2, AUP1, PXN, CLPTM1, TRIM28, CUEDC1, PRKCSH, SELENOO, SCAMP4, EXOC7, CHERP, ASB16, AP1B1, MED15, FURIN, USP5, FAAP100, EHMT2, FBRSL1, PSMD3, ATP13A2, CNKSR1,
MEGF6, CDC34, ZNF76, NOP53, RNF40, CIRBP, CLDN4, MED25, BAZ2A, SERINC2, PLA2G6, EIF3B, MAP3K11, DDOST, CDIPT, MAF1, IFT140, NCLN, TMEM127, PRRC2A, PSKH1, ZDHHC8, PLEC, CAPN10, SPINT1
